# RIF1

Organism: Homo sapiens
Source: Enrichr library BioPlex 2017
Set type: proteins that physically interact with the named protein or belong to its complex
Resource: http://bioplex.hms.harvard.edu/

Genes (11):
ASF1A, ASF1B, BSG, CHRM4, LAMP3, PPP1CA, PPP1CC, SCN2B, SLC15A1, SLC39A9, TMEM9B
